# guanine phosphoribosyltransferase activity

Organism: Mus musculus
Source: Gene Ontology annotations
Aspect: molecular function
Evidence codes: IEA electronic annotation; IMP mutant phenotype; ISO sequence orthology; ISS sequence or structural similarity

Catalysis of the reaction: GMP + diphosphate = guanine + 5-phospho-alpha-D-ribose 1-diphosphate.

Genes annotated directly (1):
- Hprt1 (hypoxanthine phosphoribosyltransferase 1): enables, IMP (part of GMP salvage) PMID:10037486; IMP (part of GMP salvage) PMID:718989; ISS; IEA; 2 more

Identifier: GO:0052657
Parent terms: is a purine phosphoribosyltransferase activity
